microRNA set: Csnk2a1
Species: Mus musculus
Database: miEAA, NPInter mature

microRNAs (2):
- mmu-miR-182-5p
- mmu-miR-1949
